# negative regulation of DNA-templated transcription, elongation

Organism: Xenopus laevis
Source: Gene Ontology annotations
Aspect: biological process
Evidence codes: IEA electronic annotation; ISS sequence or structural similarity

Any process that stops, prevents, or reduces the frequency, rate or extent of transcription elongation, the extension of an RNA molecule after transcription initiation and promoter clearance by the addition of ribonucleotides catalyzed by a DNA-dependent RNA polymerase.

Genes annotated directly (3):
- supt4h1.L (SPT4 homolog, DSIF elongation factor subunit L homeolog): acts upstream of or within, IEA
- wdr82.L (WD repeat domain 82 L homeolog): acts upstream of or within, ISS; IEA
- wdr82.S (WD repeat domain 82 S homeolog): acts upstream of or within, ISS; IEA

Further genes annotated to more specific terms (4):
rnf8.S, rnf168.L, rnf8.L, ppp1r10.S

Identifier: GO:0032785
Synonyms: negative regulation of DNA-dependent transcription, elongation; negative regulation of transcription elongation, DNA-dependent
Parent terms: is a regulation of DNA-templated transcription elongation; is a negative regulation of DNA-templated transcription
Regulates: negatively regulates DNA-templated transcription elongation
Child terms with annotated genes: negative regulation of transcription elongation by RNA polymerase II (4)
